Organism: Homo sapiens
Source: Enrichr library Orphanet Augmented 2021
Set type: genes associated with a disease
Resource: http://www.orphadata.org/

Genes (105):
- TIMM10 (translocase of inner mitochondrial membrane 10)
- UQCRFS1 (ubiquinol-cytochrome c reductase, Rieske iron-sulfur polypeptide 1)
- JAGN1 (jagunal vesicle mediated transporter 1)
- COA6 (cytochrome c oxidase assembly factor 6)
- TMEM14B (transmembrane protein 14B)
- SS18L2 (SS18 like 2)
- SNRPG (small nuclear ribonucleoprotein polypeptide G)
- UQCC4 (ubiquinol-cytochrome c reductase complex assembly factor 4)
- POP5 (POP5 ribonuclease P/MRP subunit)
- SCO1 (synthesis of cytochrome C oxidase 1)
- TMEM186 (transmembrane protein 186)
- KGD4 (alpha-ketoglutarate dehydrogenase subunit 4)
- PSMA2 (proteasome 20S subunit alpha 2)
- SNRPE (small nuclear ribonucleoprotein polypeptide E)
- PMPCB (peptidase, mitochondrial processing subunit beta)
- MRPL27 (mitochondrial ribosomal protein L27)
- GHITM (growth hormone inducible transmembrane protein)
- SFXN4 (sideroflexin 4)
- GPN3 (GPN-loop GTPase 3)
- RPF1 (ribosome production factor 1 homolog)
- CHCHD4 (coiled-coil-helix-coiled-coil-helix domain containing 4)
- NDUFA12 (NADH:ubiquinone oxidoreductase subunit A12)
- IMP3 (IMP U3 small nucleolar ribonucleoprotein 3)
- YARS2 (tyrosyl-tRNA synthetase 2)
- HINT1 (histidine triad nucleotide binding protein 1)
- CIAO2A (cytosolic iron-sulfur assembly component 2A)
- NDUFB6 (NADH:ubiquinone oxidoreductase subunit B6)
- TOMM22 (translocase of outer mitochondrial membrane 22)
- TMEM223 (transmembrane protein 223)
- COX15 (cytochrome c oxidase assembly factor COX15)
- NUDT5 (nudix hydrolase 5)
- MRPL32 (mitochondrial ribosomal protein L32)
- MAIP1 (matrix AAA peptidase interacting protein 1)
- CIAPIN1 (cytokine induced apoptosis inhibitor 1)
- COQ5 (coenzyme Q5, methyltransferase)
- CDC123 (cell division cycle 123)
- GRPEL1 (GrpE like 1, mitochondrial)
- RAMAC (RNA guanine-7 methyltransferase activating subunit)
- MRPS17 (mitochondrial ribosomal protein S17)
- MRPL44 (mitochondrial ribosomal protein L44)
- PSMB3 (proteasome 20S subunit beta 3)
- ATP5PO (ATP synthase peripheral stalk subunit OSCP)
- PSMA5 (proteasome 20S subunit alpha 5)
- SDHB (succinate dehydrogenase complex iron sulfur subunit B)
- PSMA7 (proteasome 20S subunit alpha 7)
- COPS3 (COP9 signalosome subunit 3)
- TRIAP1 (TP53 regulated inhibitor of apoptosis 1)
- COA4 (cytochrome c oxidase assembly factor 4 homolog)
- MRPS28 (mitochondrial ribosomal protein S28)
- NDUFAF1 (NADH:ubiquinone oxidoreductase complex assembly factor 1)
- MRPS22 (mitochondrial ribosomal protein S22)
- MRPL16 (mitochondrial ribosomal protein L16)
- TRMT10C (tRNA methyltransferase 10C, mitochondrial RNase P subunit)
- PSMA3 (proteasome 20S subunit alpha 3)
- MRPS15 (mitochondrial ribosomal protein S15)
- KARS1 (lysyl-tRNA synthetase 1)
- MRPL40 (mitochondrial ribosomal protein L40)
- GLRX2 (glutaredoxin 2)
- CCDC51 (coiled-coil domain containing 51)
- MRPL36 (mitochondrial ribosomal protein L36)
- TIMM17A (translocase of inner mitochondrial membrane 17A)
- PRDX3 (peroxiredoxin 3)
- NDUFAB1 (NADH:ubiquinone oxidoreductase subunit AB1)
- TMEM126A (transmembrane protein 126A)
- SCO2 (synthesis of cytochrome C oxidase 2)
- MRM3 (mitochondrial rRNA methyltransferase 3)
- SNRPD3 (small nuclear ribonucleoprotein D3 polypeptide)
- MRPS35 (mitochondrial ribosomal protein S35)
- DAP3 (death associated protein 3)
- NDUFS3 (NADH:ubiquinone oxidoreductase core subunit S3)
- MRPL11 (mitochondrial ribosomal protein L11)
- MRPL47 (mitochondrial ribosomal protein L47)
- POP4 (POP4 ribonuclease P/MRP subunit)
- DRG1 (developmentally regulated GTP binding protein 1)
- EIF3K (eukaryotic translation initiation factor 3 subunit K)
- C1QBP (complement C1q binding protein)
- MRPS18B (mitochondrial ribosomal protein S18B)
- SUCLG1 (succinate-CoA ligase GDP/ADP-forming subunit alpha)
- MRPL18 (mitochondrial ribosomal protein L18)
- MRPS7 (mitochondrial ribosomal protein S7)
- MCTS1 (MCTS1 re-initiation and release factor)
- SSBP1 (single stranded DNA binding protein 1)
- PSMA4 (proteasome 20S subunit alpha 4)
- TPRKB (TP53RK binding protein)
- MRPS16 (mitochondrial ribosomal protein S16)
- RPP30 (ribonuclease P/MRP subunit p30)
- CHCHD1 (coiled-coil-helix-coiled-coil-helix domain containing 1)
- RPP25L (ribonuclease P/MRP subunit p25 like)
- MRM2 (mitochondrial rRNA methyltransferase 2)
- ATP5MC3 (ATP synthase membrane subunit c locus 3)
- MRPL21 (mitochondrial ribosomal protein L21)
- EIF3M (eukaryotic translation initiation factor 3 subunit M)
- PSMA1 (proteasome 20S subunit alpha 1)
- ADSL (adenylosuccinate lyase)
- MRPL46 (mitochondrial ribosomal protein L46)
- TIMCC (TIM double twin CX3C motif chaperone)
- IMP4 (IMP U3 small nucleolar ribonucleoprotein 4)
- MRPS18C (mitochondrial ribosomal protein S18C)
- SMIM26 (small integral membrane protein 26)
- MRPL58 (mitochondrial ribosomal protein L58)
- STOML2 (stomatin like 2)
- COA5 (cytochrome c oxidase assembly factor 5)
- TSFM (Ts translation elongation factor, mitochondrial)
- PSMB1 (proteasome 20S subunit beta 1)
- MRPL20 (mitochondrial ribosomal protein L20)

Gene list: Fatal infantile cytochrome C oxidase deficiency ORPHA:1561
